Organism: Homo sapiens
Source: Harmonizome dataset Reactome Pathways 2014
Set type: pathway

Genes (149):
ADCY1, ADCY2, ADCY3, ADCY4, ADCY5, ADCY6, ADCY7, ADCY8, ADCY9, AGO1, AGO2, AGO3, AGO4, AKT1, AKT1S1, AKT2, AKT3, BAD, BTC, CALM1, CAMK4, CASP9, CD19, CD28, CD80,
CD86, CDK1, CDKN1A, CDKN1B, CHUK, CREB1, EGF, EGFR, ERBB2, ERBB3, ERBB4, EREG, FGF1, FGF10, FGF16, FGF17, FGF18, FGF19, FGF2, FGF20, FGF22, FGF23, FGF3, FGF4, FGF5,
FGF6, FGF7, FGF8, FGF9, FGFR1, FGFR2, FGFR3, FGFR4, FOXO1, FOXO3, FOXO4, FRS2, FRS3, FYN, GAB1, GRB2, GRK2, GSK3A, GSK3B, HBEGF, HRAS, IL6, IL6R, IL6ST, IRS1,
IRS2, ITPR1, ITPR2, ITPR3, JAK1, JAK2, KIT, KITLG, KL, KLB, KRAS, LCK, MAP2K1, MAP2K2, MAPK1, MAPK3, MAPKAP1, MDM2, MIR26A1, MIR26A2, MLST8, MOV10, MTOR, NR4A1, NRAS,
NRG1, NRG2, NRG3, NRG4, PDE1A, PDE1B, PDE1C, PDGFA, PDGFB, PDGFRA, PDGFRB, PDPK1, PHLPP1, PHLPP2, PIK3CA, PIK3CB, PIK3CD, PIK3R1, PIK3R2, PIK3R3, PLCG1, PRKACA, PRKACB, PRKACG, PRKAR1A,
PRKAR1B, PRKAR2A, PRKAR2B, PRKCA, PRKCD, PRKCE, PRKCG, PTEN, PTPN11, RAF1, RICTOR, RPS6KB2, SHC1, SOS1, THEM4, TNRC6A, TNRC6B, TNRC6C, TRAT1, TRIB3, TSC2, TYK2, VAV1, YWHAB

Gene list: Downstream signaling of activated FGFR
